Phenotype: Macular atrophy
Organism: Homo sapiens
Source: Human Phenotype Ontology gene annotations
A nonspecific term denoting wasting, especially as a result of degeneration, of the retinal pigment epithelium (RPE) and neurosensory retinal cells in the macula.
Identifier: HP:0007401
Parent terms: is a Macular degeneration; is a Retinal atrophy
Child terms with annotated genes: Macular scar (5)

Genes with this phenotype in their diseases (47):
- EFEMP1 (EGF-like fibulin extracellular matrix protein 1): Autosomal dominant drusen (ORPHA:75376, occasional)
- RHO (rhodopsin): Retinitis punctata albescens (ORPHA:52427, occasional)
- RDH5 (retinol dehydrogenase 5): Retinitis punctata albescens (ORPHA:52427, occasional)
- RPGRIP1 (RPGR interacting protein 1): Leber congenital amaurosis 6 (OMIM:613826, 6/28); cone-rod dystrophy 13 (OMIM:608194, 6/11)
- NRL (neural retina leucine zipper): retinitis pigmentosa 27 (OMIM:613750)
- MAPKAPK3 (MAPK activated protein kinase 3): patterned macular dystrophy 3 (OMIM:617111)
- DRAM2 (DNA damage regulated autophagy modulator 2): cone-rod dystrophy 21 (OMIM:616502)
- SAMD7 (sterile alpha motif domain containing 7): macular dystrophy with or without cone dysfunction (OMIM:620762, 5/8)
- UBAP1L (ubiquitin associated protein 1 like): Zeitz-Han retinal dystrophy (OMIM:621558, 10/10)
- RAX2 (retina and anterior neural fold homeobox 2): cone-rod dystrophy 11 (OMIM:610381)
- ATF6 (activating transcription factor 6): achromatopsia 7 (OMIM:616517, 5/6)
- SIX6 (SIX homeobox 6): colobomatous optic disc-macular atrophy-chorioretinopathy syndrome (OMIM:212550)
- ARL2BP (ARF like GTPase 2 binding protein): retinitis pigmentosa with or without situs inversus (OMIM:615434, 3/4)
- CFI (complement factor I): Autosomal dominant drusen (ORPHA:75376, occasional)
- CFH (complement factor H): Autosomal dominant drusen (ORPHA:75376, occasional)
- RLBP1 (retinaldehyde binding protein 1): Retinitis punctata albescens (ORPHA:52427, occasional)
- SLC6A6 (solute carrier family 6 member 6): hypotaurinemic retinal degeneration and cardiomyopathy (OMIM:145350, 2/2)
- CLN3 (CLN3 lysosomal/endosomal transmembrane protein, battenin): retinitis pigmentosa 101 (OMIM:621548, 7/15)
- PCYT1A (phosphate cytidylyltransferase 1A, choline): Spondylometaphyseal dysplasia-cone-rod dystrophy syndrome (ORPHA:85167, occasional); spondylometaphyseal dysplasia-cone-rod dystrophy syndrome (OMIM:608940, 1/4)
- DHX38 (DEAH-box helicase 38): retinitis pigmentosa 84 (OMIM:618220, 1/1)
- YARS1 (tyrosyl-tRNA synthetase 1): neurologic, endocrine, and pancreatic disease, multisystem, infantile-onset 2 (OMIM:619418, 1/1)
- GBA1 (glucosylceramidase beta 1): Gaucher disease type I (OMIM:230800)
- AIPL1 (AIP like 1 HSP90 co-chaperone): Leber congenital amaurosis 4 (OMIM:604393)
- HK1 (hexokinase 1): retinitis pigmentosa 79 (OMIM:617460)
- RP9 (RP9 pre-mRNA splicing factor): retinitis pigmentosa 9 (OMIM:180104, occasional)
- BBS5 (Bardet-Biedl syndrome 5): Bardet-Biedl syndrome 5 (OMIM:615983, 1/2)
- WDR19 (WD repeat domain 19): Senior-Loken syndrome 8 (OMIM:616307)
- CDH3 (cadherin 3): congenital hypotrichosis with juvenile macular dystrophy (OMIM:601553, 1/1)
- ELOVL4 (ELOVL fatty acid elongase 4): Stargardt disease 3 (OMIM:600110)
- EPG5 (ectopic P-granules 5 autophagy tethering factor): Vici syndrome (OMIM:242840, 1/27)
- CNNM4 (cyclin and CBS domain divalent metal cation transport mediator 4): Jalili syndrome (OMIM:217080, 3/6)
- OTX2 (orthodenticle homeobox 2): syndromic microphthalmia type 5 (OMIM:610125, 1/1)
- MERTK (MER proto-oncogene, tyrosine kinase): retinitis pigmentosa 38 (OMIM:613862)
- UNC119 (unc-119 lipid binding chaperone): cone-rod dystrophy 24 (OMIM:620342, 1/2)
- KCNV2 (potassium voltage-gated channel modifier subfamily V member 2): cone dystrophy with supernormal rod response (OMIM:610356, occasional)
- PRPH2 (peripherin 2): Retinitis punctata albescens (ORPHA:52427, occasional); vitelliform macular dystrophy 3 (OMIM:608161); Central areolar choroidal dystrophy (ORPHA:75377, frequent)
- NMNAT1 (nicotinamide nucleotide adenylyltransferase 1): Leber congenital amaurosis 9 (OMIM:608553, 5/11); spondyloepiphyseal dysplasia, sensorineural hearing loss, impaired intellectual development, and leber congenital amaurosis (OMIM:619260, 1/1)
- FSD1L (fibronectin type III and SPRY domain containing 1 like): Retinitis pigmentosa 109 (OMIM:621656, 2/6)
- LZTFL1 (leucine zipper transcription factor like 1): Bardet-Biedl syndrome 17 (OMIM:615994, 1/2)
- PLK4 (polo like kinase 4): microcephaly and chorioretinopathy 2 (OMIM:616171, occasional)
- CFAP418 (cilia and flagella associated protein 418): cone-rod dystrophy 16 (OMIM:614500)
- IFT140 (intraflagellar transport 140): retinitis pigmentosa 80 (OMIM:617781, 3/8)
- GUCA1A (guanylate cyclase activator 1A): Central areolar choroidal dystrophy (ORPHA:75377, frequent); cone dystrophy 3 (OMIM:602093, occasional)
- C1QTNF5 (C1q and TNF related 5): Late-onset retinal degeneration (ORPHA:67042, occasional)
- PRPF31 (pre-mRNA processing factor 31): retinitis pigmentosa 11 (OMIM:600138, occasional)
- GUCY2D (guanylate cyclase 2D, retinal): cone-rod dystrophy 6 (OMIM:601777, 15/16); Central areolar choroidal dystrophy (ORPHA:75377, frequent)
- RS1 (retinoschisin 1): X-linked retinoschisis (OMIM:312700, frequent)

Genes in whose patients this phenotype was looked for and not seen (1):
- SLC24A1 (solute carrier family 24 member 1): congenital stationary night blindness 1D (OMIM:613830, 0/4)

Further genes annotated to more specific terms (3):
HLA-A, SH3BP2, TNFRSF11B
